Gene list: ZNF700 human tf ARCHS4 coexpression
Species: Homo sapiens
Database: Enrichr library ARCHS4 TFs Coexp
Set type: genes whose expression correlates most with the named gene across public RNA-seq samples
Resource: http://amp.pharm.mssm.edu/archs4

Genes (299):
BTBD8, GGT4P, RP11-168A11.4, PTCD3, ANKRD36C, PDZD9, INTS13, RPL5P13, KDM6A, TMSB15B, OR1J1, PIK3CG, MFSD11, SPRN, RP11-307A17.2, PAXIP1, RPL23AP34, RP11-395M19.1, ZNF529, MEIOC, GUSBP4, ZNF100, RP11-123C21.2, BRAP, B4GALNT2,
EEF1E1-BLOC1S5, LINS1, MRPL1, RP11-310H4.6, GPRASP1, ANGPTL5, CALM2, AP1G1, PLPPR5, AGGF1P2, OGA, EFCAB7, WDR89, GLRB, ZBTB34, CAMK4, COLQ, PAIP1, GEN1, CLHC1, CGGBP1, LARS1, CWC27, NPAT, GSPT1,
ZNF202, SIGLEC8, SLC22A16, KLHL20, CREM, NRADDP, TRAV19, ZNF648, EED, SP3, SRSF6, USP48, ZNF596, ZNF160, UBA6, TRMT11, RP11-674I16.2, BBS10, ITFG1, PPP2R5E, CORO2B, ADCY1, CTD-2192J16.17, TREX1, EOLA1,
CDC42SE2, RP11-434I12.5, DMRTC2, DIAPH2, RP11-756A22.7, RP4-635E18.9, RP11-104G3.2, AC004076.9, HLA-L, VCAN, ADAM20, ADRA2A, ZNF267, CCDC171, NCKAP1L, GAPDHP62, SRSF3, TAS2R64P, ZNF678, HLTF, UFM1, TBCK, CYFIP2, MSANTD3-TMEFF1, SAMD8,
ATP5PDP4, FDXACB1, VPS8, MOSMO, PTPN4, TBC1D29P, AC016894.1, EIF2B4, SKIC3, GTF2IRD1P1, ZNF83, RP11-134F2.8, TNFSF11, BCAP29, SPIN3, AKAP9, FAM86MP, VN1R1, RPL12P38, GGNBP1, SENP7, RPS15AP6, ZNF271P, NPM1P33, ZNF570,
TTC14, RP11-849F2.7, ANKRD20A19P, TAL2, TIAM2, RWDD2A, GLB1, MOB1A, RAPGEF6, IMMTP1, SETP20, WDR48, OR7E59P, ZNF585A, SPDYE12, ASCC1, MAK, NUDT9, GCNT1P3, PLPP5, PES1P2, MIS18BP1, TRAV2, SATB2, RP11-402P6.15,
RP11-204M4.2, TRPC1, ST7, PCGF3, LHFPL3, N4BP2L2, CWC22, RP11-311P8.2, SPDYE8, NPSR1, FOXO1, ZNF662, ZNF736, MDM4, CUX2, SLC44A5, RP11-956A19.1, BLID, STXBP4, RPL23AP3, RP11-638I8.1, RP11-462D18.2, KRR1, RP13-198D9.4, C10orf67,
ZNF823, GPX6, TCP10L, CEP95, PIGHP1, MT1XP1, CCSER1, ZFR, RP11-437B10.1, TBC1D15, DCLRE1C, FAM76A, TUBB4BP2, NSD3, CTD-3105H18.18, ABHD17AP6, SPDYE9, RPL21P119, RP11-206L10.8, KANSL1L, RP11-144O23.8, AC008074.1, AC018804.6, ASXL3, BRWD1,
RCHY1, CEP19, RP5-1163L11.2, BDP1, NHSL1, CTC-512J14.5, FDCSP, SLC35G2, B3GALT2, KMT5B, DOCK8-AS1, ADAM23, C18orf54, ZNF300, ANKRD20A5P, PRTN3, ASB7, BEAN1, ZNF671, CLK1, RPL31P52, ZNF470, ATRX, AC110615.1, RP11-16E23.4,
RP11-749H20.3, SHANK2, ZNF675, RYBP, ZNF658, DNM1P51, KPNA6, SETD2, RP13-228J13.6, NEMF, CHL1, RP11-268I9.1, RP11-673D15.7, SYNC, TRIM52, RP11-697N18.1, HEATR5B, RP11-153M3.1, DLGAP2, ZNF148, PHACTR3, DDX55P1, MON1B, RPL7P18, TRBV5-1,
SUGT1, TRMT9B, EIF5AL1, FSBP, AFTPH, ABRAXAS1, FASTKD2, RGS7BP, RP11-631M6.2, ZNF124, ENSAP2, PIK3C2A, CABLES2, RP11-226E21.4, LSM3P5, C15orf61, RP11-262H14.11, MTMR8, MAP3K2, RP11-460G11.2, BBS7, SNTG2, POLR2B, SDAD1, MBOAT4,
RP11-694I15.7, FSAF1, ABHD18, SPDYE11, ZNF667, AC144530.1, LDHAP4, DCTN4, FNTA, ZCCHC8, UTP25, ZNF181, APOO, DDX19A, CHRAC1, RALGAPA2, ZNF567, MTCO1P25, SLC35F4, RP11-366M4.15, CPA3, ANXA2R, PCDHB7, RP11-490K7.4
